Organism: Schizosaccharomyces pombe
Source: PomBase single-locus phenotype annotations

Genes whose perturbation gives this phenotype (1):
- loz1 (zf-C2H2 type transcription factor): loz1delta (deletion, Other) PMID:28667014

Phenotype: increased cellular 2-myristoylglycerophosphocholine level
A cell phenotype observed in the vegetative growth phase of the life cycle in which the amount of 2-myristoylglycerophosphocholine measured in a cell is higher than normal.
Identifier: FYPO:0006139
Synonyms: increased cellular 2-myristoylglycerophosphocholine level during vegetative growth; increased cellular 2-tetradecanoyl-sn-glycero-3-phosphocholine level
Parent terms: is a increased level of substance in cell during vegetative growth
